Compound: PD099393
Species: Homo sapiens
Database: Probes & Drugs

Targets (14):
- HTR2C (5-hydroxytryptamine receptor 2C): biochemical pActivity 5.07
- HTR3B (5-hydroxytryptamine receptor 3B): biochemical pActivity 5.07
- HTR1A (5-hydroxytryptamine receptor 1A): biochemical pActivity 5.07
- HTR2B (5-hydroxytryptamine receptor 2B): biochemical pActivity 5.07
- HTR6 (5-hydroxytryptamine receptor 6): biochemical pActivity 5.07
- HTR1D (5-hydroxytryptamine receptor 1D): biochemical pActivity 5.07
- HTR5BP (5-hydroxytryptamine receptor 5B, pseudogene): biochemical pActivity 5.07
- HTR1B (5-hydroxytryptamine receptor 1B): biochemical pActivity 5.07
- HTR7 (5-hydroxytryptamine receptor 7): biochemical pActivity 5.07
- HTR5A (5-hydroxytryptamine receptor 5A): biochemical pActivity 5.07
- HTR1F (5-hydroxytryptamine receptor 1F): biochemical pActivity 5.07
- HTR2A (5-hydroxytryptamine receptor 2A): biochemical pActivity 5.07
- HTR4 (5-hydroxytryptamine receptor 4): biochemical pActivity 5.07
- HTR3A (5-hydroxytryptamine receptor 3A): biochemical pActivity 5.07
